Organism: Mus musculus
Source: Enrichr library MGI Mammalian Phenotype 2017
Set type: genes associated with a phenotype

Genes (9):
Adam17, Anpep, Ecscr, Errfi1, Hpse, Ppm1a, Relb, Robo4, Vldlr

Gene list: MP:0003711 pathological neovascularization
